Organism: Homo sapiens
Source: Harmonizome dataset JASPAR Predicted Human Transcription Factor Targets 2025
Set type: transcription factor
Association: target gene-transcription factor associations predicted using known transcription factor binding site motifs
Measurement: association by computational motif search

Genes (2500):
ZNF430, CST8, H3C7, H4C15, API5, CTSC, GYPE, COPS2, AKR1C1, H2BC4, DDI2, SUCNR1, RGS1, OR4M2B, PPP4R4, TFEC, OR5T2, EYS, OTOL1, DNTT, OR11H4, OR4F17, PRR20E, MACIR, OR8H3,
OR8G1, ADGRL2, DGKB, NT5C1B-RDH14, OR51F2, UBAP1L, OR6C3, P2RY13, FMO4, ARID1B, OR5H1, ZRANB1, HTN3, XIRP2, PRR23D2, IGSF6, ADAM20, DYNLT5, KRTAP22-2, FAM47C, IL15, OR4Q3, SERPINB4, COPS5, CRISP3,
OR11H1, OR11H12, OR7E24, CD200R1, MSR1, OR5M11, RRH, OR5K4, DEFB112, OR56B2, AKR1C4, OR4K14, SLC15A5, TSHB, GPR22, DCAF8L2, FTO, TSPAN19, LRRIQ1, HTN1, MAGEA8, POSTN, ZNF532, KRT222, IBSP,
OR5H6, SLC38A1, NEUROD6, SPINT4, BABAM2, PRPSAP2, OLR1, OR4C6, DMTF1, EHF, FCRLB, POM121L12, ABCA10, PRL, EYA1, CSRNP3, POU1F1, OR12D2, SOSTDC1, RGS21, CDH19, OR6P1, KRTAP6-2, ANXA10, KRTAP20-2,
ASMT, TAAR1, LMO3, CCDC54, OR5D13, OR4C3, OR8H1, ADAMDEC1, OR8U1, INSL4, OR4C15, MPZ, MOBP, OR2B6, PCDHA11, SFRP4, ADGRL4, ZIM3, FGF7, LIPI, SERTM2, LIPH, TAAR9, CRYGS, MACC1,
KERA, BTN3A3, DSCAM, ASIC5, FOXG1, DUSP28, TNFSF13B, TMEM225B, USP14, PRDX5, ITGA10, OR5H15, PREX2, ARHGEF33, FOXR1, WASH8P, ABCA9, MROH9, BMP2, TRIM49, ZBBX, TMEM52B, KCNMB3, VWA2, EVI5,
SLCO1B3-SLCO1B7, ASB4, FAM13B, PBX1, OR14J1, OR5D18, COLEC10, P2RY14, SLAMF7, HECTD2, UGT2A2, PLPPR2, AGR2, OR2M3, OR10G8, SGCG, HAPLN1, APELA, TRIM49D2, DEFB107B, OR14A16, PRR27, COBLL1, WNT16, ZNG1E,
BCO2, GYPB, ANKUB1, TMPRSS11F, NPVF, MS4A4E, GLIS3, SSR3, CEACAM21, STATH, TAS2R30, CCDC172, OR6C2, OR6C68, DLC1, AGAP4, HIVEP2, OR4M1, ZBTB1, XKR3, CFHR3, CARD6, PRCP, TRPA1, OR8J3,
CSTA, PWWP3B, PTRH2, OR4K13, AFF1, TMPRSS4, CRISP1, ODAM, HBB, NECAP1, IQCJ, PCDHGC3, SLCO1B1, OR4K2, FAM216B, SEC23B, OR1J4, RBMS3, CCL23, PCDHGA1, PCDHB4, PDHX, NCAM1, OR5L2, ST6GALNAC5,
DDR1, OR5B17, OR2L5, IDS, OR5J2, ARHGAP11B, EFCAB13, DCDC2, WDR26, MYRFL, TEX50, HLA-DPA1, OR8H2, TAS2R20, TAS2R8, C1QTNF7, ATXN3L, PRRC2A, SCAF1, H2AC11, AICDA, PROX2, EGLN2, KRTAP13-4, CEP41,
IGSF5, AMY2B, MEP1A, WDPCP, CLRN3, OR8I2, OR5D16, CP, MRNIP, NME9, RERGL, CPA5, LPL, BEST3, TAAR8, JAM3, FBN2, AREG, OR4C11, FAM110B, TRHDE, PCDHA2, RANBP3L, DTNA, AGO3,
BCKDHB, OR8S1, CYP7A1, CMKLR2, STAT1, MAT2B, APOBEC1, OR4P4, NLGN4Y, FOXR2, H2AL3, TRPC6, KRT26, OR2G6, SSU72L5, CDC73, OR6C76, EIF2S3B, BPNT1, HEPACAM2, C8A, OR52B4, CD163, SAMSN1, ANKRD37,
GCM1, CREB5, OR10H3, LGALS9C, ZNF608, IRF2-DT, CCL8, DYNAP, TMLHE, CD163L1, KRTAP20-3, MRS2, MANEA, SCHIP1, CBLN2, STRIT1, VAPB, OR5P3, TXNIP, ATP5PO, ATP6V1G3, RHAG, PCDHGB6, SCPPPQ1, TUSC3,
EQTN, OLIG1, ARSH, PCDHA5, KCNE2, KIR2DL4, MUC15, LYZL1, FBXL5, ZBED11, GPR141, NDUFV2, NECTIN3, NYAP2, LUM, CAVIN4, UBE2E3, STK31, CDC16, PCDHGA10, KCTD6, CCDC91, FIBIN, GMNC, OR2L3,
TTC8, TLR8, KRTAP21-2, OTX2, C1D, IFNE, GFRAL, TMPRSS11A, PCDHB8, APBA2, SLC40A1, OR6C74, C1QTNF9, DUT, CTSV, RPN2, PCDHGA11, HMGCR, ZNF614, CENPW, PCDHA6, FSBP, HADHB, GLYATL1B, KLF5,
PSMA7, RAD50, TRAT1, CALHM5, ZNF445, CD2, SLC4A4, DMXL1, OR8J2, OTOGL, PCDHGB2, OR1S1, TEX101, ZCRB1, FSTL5, SLITRK6, ARMCX5-GPRASP2, OR6N2, RBM33-DT, OR5D14, NUDT15, OR4K5, METTL21C, EXD2, LURAP1L,
CRLS1, FGF12, OR4L1, TMEM260, CRYAB, OR8G5, F13B, GNAL, CLCA1, ABT1, WDR36, PLEKHS1, ZNF268, KIFAP3, NDNF, LEUTX, OR51A7, PRDM9, CSF2RA, IFNA17, WFDC8, SCN2A, OR10A6, TSLP, SERPINB3,
GAP43, SMIM10, ABCB1, GLYAT, DDX3Y, OR4S1, KRTAP19-5, IL18, CYP3A7-CYP3A51P, DEFB130B, CCR6, EMB, OR5L1, FGF13, CEP97, PVRIG, OR52A1, TRMT112, CACFD1, ADNP2, SPMIP8, RNF146, FAM47B, CCR2, DCN,
HDGF, RBM44, EVI2B, PRR32, SUMF2, LRRN3, PCDHGA5, SMARCAD1, CSNK2A2IP, PPP1R9A, SERPINI2, HIPK1, SLC39A8, ZFP1, VRK2, CROCC, FLYWCH1, COL14A1, KAT14, PPT1, OCM2, PCDHGA6, TNPO1, ZFAND6, PIGT,
OR51V1, GPRC5D, GABRA2, OR2T5, FAABTP, CYP4A22, OR5AC2, KNL1, OSTN, HSF2, SLCO2B1, UMPS, KCNJ13, MRPL48, SPRR2A, GDAP1, FAM229B, GABRR3, AFTPH, KIF20B, CASP5, SMIM20, ZNF536, SMAD1, PCDHGA12,
DGUOK, ZEB2, ESR2, RBL1, PSKH1, SMIM19, GRAMD2B, SAP30, FAM184A, OR51L1, GDF10, SNX31, KCNF1, ARHGAP11A-SCG5, POLR3G, YY2, GPM6A, GNAI3, NDST4, ITGA6, TRIM42, OR1Q1, PP2D1, CRYM, KRTAP27-1,
WASHC4, ZNF549, TRPC1, LRRC17, NSRP1, FGFBP2, OR10AG1, MCF2, SPAG11A, OR10K1, ALG10B, ARHGEF26, ADD3, SGK3, ERBIN, NAALAD2, OR5AR1, S100PBP, SOD3, OR51T1, GFI1B, PATE2, CPNE2, SDR42E2, EPYC,
LRRFIP2, SDCBP, FAAH2, OR5M9, ANK2, STX19, THEMIS, ERICH2, OR6C75, OLAH, CDC14A, CLDN12, RTL3, TMEM212, PFKFB2, NUP133, GEN1, OR14K1, MXD1, NFATC4, IFI16, NELL2, ASAH2, BPIFB4, LRIT3,
MON1B, DAOA, CD1E, SCN8A, SPRY3, KRTAP3-2, POF1B, RAB33B, FSD2, KCNK2, PNKD, PHOX2B, KRT25, CPE, OR4N5, PI4KB, TYW2, CLK4, ZSCAN23, OR14C36, CATSPERB, STOML3, CSTL1, GZMA, OR52J3,
RNASE9, SLC39A10, NSF, OR13C9, ATP13A3, KCTD3, HIKESHI, SLC10A5, DPY19L4, ABCA6, CFAP74, OR2AK2, CHRNA9, ABI3BP, SLC9B2, OR2T1, HTR3B, OR5B12, IFNA7, LMO7, MRLN, ABCA8, KLRF1, ZBTB33, OR4K17,
KRTAP3-3, STXBP3, NEO1, OR6C6, TLCD4, CFAP126, FAM209A, INSL5, TLR3, CLDN18, CHST7, IL33, ADGRF4, IL36G, H2AC4, ANTXR2, TAS2R4, REPIN1, ST8SIA5, DMAP1, MITF, VXN, OR10A7, UBQLNL, HNRNPA1L3,
OR5F1, B3GNT6, OR1J1, TMEM106A, MMP10, TNFRSF1B, LIN7B, CD1C, TMEM156, GPA33, SRI, EXOSC10, CUL4A, FRMD7, SPOCK1, ZNF701, SRFBP1, OR4C16, OR4A5, PCDHGA9, BTN1A1, PTS, TRPM8, CUBN, VSIG1,
CLCN3, KRTAP19-6, LRRC2, GJA9, C4BPA, TPH2, GUCA1C, PMP2, ARCN1, BTLA, TTC5, TDP1, RHCE, IMPG1, KRT20, FASLG, DEFB114, PCDHA1, KPNA2, NOBOX, VSTM2A, FSIP1, LDHB, SLC13A1, ITFG1,
OR2F2, CAPZA2, OR10Z1, TAS2R39, TMEM236, OR10J1, UGT2A1, CD84, DNASE2B, SEL1L, LPA, CYLC1, ANKRD22, CSN1S1, OR5K3, IL2RA, PIAS1, NDRG1, LHX8, SPINK1, AKNA, OR1S2, EFR3A, PCNX4, DEFB130A,
FMC1-LUC7L2, IL9, SOAT1, ANKRD20A1, RPF2, TASOR2, IFNA16, CHIA, COL4A6, MRGPRX4, AADAC, ENAM, OR2M2, SGCA, RGS20, LOC100996750, LCOR, GTSF1, FPGT-TNNI3K, OR2L2, KCNRG, DTX4, IFNA4, SMIM23, UBN2,
H1-4, SLC31A2, IGIP, OR4B1, ARHGEF2, KRTAP4-9, IFNW1, SLC22A9, ADAM7, TMEM174, LUZP2, MMP8, BUB1B-PAK6, ZDHHC2, A4GNT, PXYLP1, CTXN3, BLID, LYPLAL1, SPMIP7, CPB2, OR4S2, COL4A5, CFAP206, RFPL4AL1,
PABPC5, GRIA1, OR5AK2, CRB1, PLN, TJAP1, CABP5, TAS2R13, FYB1, MYH10, STC1, ZXDB, CYP4B1, TLR2, SPINK5, CAMK2B, ARMCX3, TMED9, DDI1, OR10C1, ZNF502, DDX59-AS1, APOL5, CYLC2, MNAT1,
BTNL8, HTR1E, MMP12, PIK3CG, CCDC196, OR2T33, PALLD, KRTAP4-12, ANGPTL5, JADE1, SLC9A4, DLGAP3, MMRN1, MRPL33, LDHD, TRPS1, OPN3, ICOS, LGSN, GALNT3, NBEAL1, ANKRD55, MAP2K5-DT, EPG5, TNFRSF19,
DEFB132, MORF4L2, CNTF, PABPC3, PTPN22, MAP3K4, CHEK1, CTR9, PIMREG, H2AC6, ZMPSTE24, LRCH4, DLX1, POLR1B, CTNNB1, FNDC7, AZGP1, LNX1, PIN4, IL21, CHGA, PCDHGB7, TYRO3, MPZL3, PCDHB5,
MTR, PRODH, TAS2R10, ARMCX5, SPACA3, DNAJC15, KCTD4, SERPINB6, GRM3, TMPRSS11E, CADM1, PMS2, SKAP2, ANXA13, CELF2, TMPRSS11D, RADX, OR6Y1, PAQR4, CUL4B, SERPINE3, PSMC2, OR6C70, MS4A2, ASDURF,
ZNF225, STRIP1, BMPER, CYP3A5, NIFK, EPCIP, SLC38A3, PCDHA12, LYRM7, CFC1, LEPROT, PHF11, CFH, MLF1, PCDHB12, UBR3, SLC4A1, MUC7, MRPS35, SCYGR6, SLC38A6, TRMT5, GPR87, TRIM26, PLGLB1,
SSU72L3, OR2A2, EID1, MED12, OR51B2, PTN, GPRC6A, SPRR2F, NTMT2, ECM2, PCDHA3, SHOC2, UGT2B7, TRMT9B, IMPG2, PDZD9, SPINK13, UTP15, ZNF547, FCF1, AREL1, LRRC9, TBC1D8B, DNAJB6, PTPRB,
A2ML1, SPINK7, ANKS4B, ITPRID1, DNM3, TRIM77, CNTNAP2, SCOC, ABCG1, CUZD1, SPRR2B, CCDC18, SLCO1B3, RGMB, LDB2, LRRC3, ANGPTL7, TMT1A, SYMPK, STK17A, SMIM18, GRXCR1, FCRL3, GUCY1A1, COL3A1,
SPRY1, POU2AF2, VCF2, OR5H14, LANCL2, CFAP299, ZNF728, OR2I1, PAPOLA, FOXN2, SULT1E1, IL19, MAPK4, ACVR1B, TAS2R41, TAAR6, KCNJ6, MAGED2, SPDYE5, SPDYE21, ZNF844, CATSPERT, SMC4, BLOC1S1, OR10R2,
TCEAL2, ETNK1, TNFRSF11B, TESPA1, SLC22A10, WWTR1, AMY2A, TMEM17, SPATA45, PGBD1, CLEC1B, MPEG1, PTMS, OR51B6, KIAA0408, TRIQK, OR8B3, TMC3, CABLES1, OR1D5, CALHM4, ADGRL3, RSL24D1, MARCHF2, ZNF880,
GTF2H2C, PCDHB1, DHRS9, TBC1D22A, TRIM64B, RPL23, MAT1A, OR9G9, MRPL54, OR4Q2, ALG13, OR4C45, MRPL1, NUBPL, CEACAM18, PRRG4, ZNF391, ATF7IP, FABP9, AASDHPPT, VN1R5, UBN1, OR8G3, FCAR, TGFBR2,
ABCF1, A1CF, KRTAP19-1, ATAD5, P2RY8, NMUR2, CDKAL1, OR10K2, NDUFS4, NME7, NREP, DPPA3, RGS18, IL13RA2, GBP2, CMTM8, CCNG1, KIF2B, SERPINB13, GNPDA2, OR6A2, HSFY2, CCL15, INO80B, SCNN1D,
MKRN2OS, RSPH14, DAB2, PIWIL3, IL23R, ZNF735, KRT12, OR4E2, CALHM6, GNE, PLK4, CMC4, ABCE1, NANOS1, BMP5, VIPR1, LGALS8, ALDH8A1, ZNF22, CORO7-PAM16, BMP10, CD86, CD1B, LAMP5, MAGOHB,
UROC1, IGFN1, KLHL41, RAB14, PBOV1, RERG, LPO, SULF1, HFE, PPP2R2B, TFAP2B, KCNS3, DNAAF4, ATF7IP2, OR3A3, RNASE12, LYG1, ZNF776, VPS41, RMDN1, CPNE3, TRO, SCYGR10, GTF2F2, OR5T1,
LYZL4, MUC20, LNC-LBCS, RNF180, PLXDC2, OR1C1, RNLS, CNGB3, ZBED8, KCNIP1, PSMD7, COA6, SEPTIN14, GLRA2, PYDC2, ZCCHC4, MYH8, PRRX1, MAP2K4, GRID2, TG, SEMA3A, ZNF84, CPAMD8, FABP12,
BCL11B, IRAG2, KRTAP9-1, CDH10, LRRC69, NAPG, TAX1BP1, SEPTIN2, PHF24, SPMIP11, FUT8, ATP1B2, IYD, OMD, PCTP, MARCKS, OR4F3, DSG1, SERINC2, SLC14A2, AGPS, NFE2L2, TNIP3, KRT28, CSRP1,
OR6N1, OR1G1, OR13C5, PPP1R42, TEK, GRHPR, TM4SF20, NLRP6, TMPRSS15, RIMBP2, AQP9, BASP1, OR2A5, DRC8, ZC3H12D, KCNJ16, CDH18, IAPP, SGCD, ADH6, UPB1, RBM7, PPM1D, ZBTB8A, SERPINA9,
VN1R2, PPFIBP1, ITPRID2, ANKRD30B, ADPRH, CCDC150, VKORC1L1, LGALS3, CEP15, TRIM48, PPP1R3C, CMKLR1, PPDPFL, GOLGA1, RCOR3, GRIK5, MYO1B, TAS2R5, UGT2B10, SCAND1, OSBPL10, DUSP19, LYZ, GPD1L, MYCT1,
OR5M1, OR2T12, CFHR4, OR2T35, TRIM64, PKNOX2, CCDC81, CXXC1, ARHGAP15, FAM47E-STBD1, RFC3, KRTAP1-4, ZNF317, CNTNAP4, MYH14, TCEAL6, ZFHX4, TMEM184C, ST18, LIPF, RGL4, WFDC9, MGST1, CDH12, CPM,
WIF1, SLC19A3, DHRS4L2, CARMIL3, ZKSCAN8, PDE4D, ABRACL, CEP290, CD3E, PPM1E, OR5D3, LRRC66, MYH1, PYDC1, RIDA, UQCRC2, SH3GLB1, EFCAB11, CNTN5, SMG8, HSFY1, DNAJC5B, GARS1, LILRB1, ZNF681,
EPS8, LIPM, TRIM68, CCDC179, IL20RB, MNT, NSG1, JPT1, TRNAU1AP, MC2R, DBF4B, SLC1A3, PLEKHG1, LIX1, FCER1A, CPA2, KIR3DL2, KIR2DL3, OR2J2, DCPS, TSPAN13, BICRAL, LCLAT1, IL36RN, CELA1,
TBC1D23, UGT2A3, OR6C1, STARD3NL, CRISP2, GIMAP5, GJA1, ARGFX, TEX12, SEMA3C, IFNK, TNFSF8, ANKFN1, TMEM186, LACTB, AP4S1, ANKEF1, ASB18, NANOG, LY86, CLRN2, MMAA, CLCA2, SLC26A7, PBLD,
KIF3B, REXO2, FBXO9, OVCH2, FAM25G, THSD4, SH3BGRL, HMGN5, CCNB1IP1, ZSWIM8, IHO1, RAB37, SDHC, SASH1, MTX2, OR10A3, SLC47A1, MARCO, MAP9, FLG, ANKRD53, BRMS1L, KICS2, CXCL13, ZSCAN12,
SMARCA2, TAFA1, SLC34A2, RNF125, PRH2, NXPE4, NUP205, CFHR2, SPINK14, RABGAP1L, SCO1, BCAS2, SEMG1, KRTAP4-3, CTAGE8, PHF3, OR52K1, TBC1D19, CFI, OR13F1, KRTAP19-7, SEH1L, MTHFD2L, STK35, MED7,
CACNA1F, PCDHA7, KRTAP20-4, CLRN1, DSG2, CD69, RPS6KA6, OR52K2, RRAGB, CDCA4, IPO5, ABHD4, ATG13, KRTAP6-1, RBBP5, SLC16A4, PDE8B, ATP10B, KLHL20, MTNR1B, RPL21, RPTN, FAM151B, OR51M1, ALDH1B1,
PCDHB6, OR4F15, OR5M3, UGT2B4, NUBP2, PM20D1, CKAP2, TMEM144, ARHGAP28, IFNA14, KRTAP20-1, SUCLA2, JAKMIP2, MYOM1, FMN2, TCP11X1, FUT5, GLRX, MDFIC2, RFPL4A, TGFBR3, RD3L, DEFB125, SCYL2, OARD1,
MAP3K20, ARTN, TFB2M, GPHN, POU2F1, CHMP4B, CRISPLD2, SLC9C2, SLC5A4, CALCRL, TPO, MYPN, CRYGC, OR4A47, DKC1, TAB2, CCDC177, CAPNS2, OR8B8, MECP2, SOCS6, VNN2, FANCC, OR9H1, LAMA4,
SELENOI, MLIP, AGTR2, UNC5D, GLRA3, ZNF573, DEFB113, KIF5A, DDX25, EFCAB7, GCG, TXNDC9, NPIPB3, NPIPB4, DYRK1A, ZC3HC1, SNRK, GUCY2D, OR2C3, AGXT, ZNF484, LRTM3, MGME1, CYBRD1, TAS2R46,
TFAP2D, CDKL1, ZNF275, DSG4, CETN1, FMO3, SMR3A, HPCAL1, FIGNL1, ATP5PB, CRTAC1, SPDYA, NEBL, PTPRF, MAGEB18, GNB5, COL4A2, ZPLD1, AHSP, CLTC, COMMD4, ZNF397, CLDN20, NIPSNAP3A, MS4A1,
TMEM178A, VN1R1, CARD18, TRIM49B, TRIM49C, ASB5, SNX24, KLB, OR1L8, IFT81, PRPS1L1, POLR1H, MRPS21, GADD45G, IFNA10, RGPD1, MGAM, ASB15, SIKE1, UGT2B28, RNF138, ARHGEF9, PRSS58, EHD3, CAPN14,
MYOT, ODF4, SLC25A32, DCAF13, MEIS1, COPG1, PHEX, KCNU1, NRXN1, TCTN2, FANCM, PLPPR3, SERPINA3, SLC2A12, OR2A14, SLC9A9, DNPEP, ATP6V0A4, DPF2, ZFC3H1, CYP4Z1, ZNF677, OR2A12, PRXL2A, CPA4,
SAA4, OR2A1, LILRA1, ISY1-RAB43, MCU, HRNR, PECR, C1QBP, PPIP5K2, GIN1, WDR12, OR5A2, OR10A5, CRHBP, RGS4, UHMK1, JAK2, SUGCT, HTR2A, HABP2, ADPRHL1, PXDNL, SMIM26, LECT2, PCDHB2,
SNX2, KRTDAP, ANGPTL1, CD83, LILRA2, MMP7, CRYBA1, PITRM1, NDUFA2, PROX1, ANKRD6, PPP1R36, TAAR2, OR2AP1, ACR, SERP1, SELENOT, KMO, OR9K2, OR3A2, OR1R1, PDE6C, MTRF1L, TCEAL7, AP3S1,
MXRA8, PTP4A1, TRIML1, ZNF561, DGCR6L, NLRP4, CYTIP, C1GALT1, AKAP17A, ZNF528, DLK1, POU6F1, MORC1, ACSM3, TMEM101, POLM, RARS1, RRAS, PURA, HNF1B, H2BC18, LARP4, NOTO, ZKSCAN3, LRRD1,
FRMPD4, OR4K15, TRIM51, ARHGEF38, ZNF354C, H2BC21, H2AC20, ZNF784, ZNF705A, C5AR1, ARPP21, ATP6V0A1, CASP1, H2BC3, YTHDC2, ZNF621, ITSN1, OR5AL1, TBR1, KLHL10, MYADML2, PRSS37, ASIC2, SERTAD4, NPIPB11,
TMEM165, SSU72L6, TYRP1, JADE2, AIMP2, GPR15, CHMP7, IL31, HADH, REL, SPTLC3, ICE1, TMEM39A, POGLUT1, CCDC70, FXR1, TMEM131L, FRK, GABRR2, PMAIP1, DTHD1, OAS1, HBS1L, SPINK8, TRPM3,
KRT33A, ZNF160, HELT, TGM5, TRMT44, DEFB4B, RNF43, MYRIP, CDK16, CHIC1, DCSTAMP, CXCL3, MAPT, POPDC2, ARLN, JCAD, MOB4, FYRD1, H2BC11, FBXO22, RGPD4, ASCL5, ZNF572, CECR2, MT1F,
OR52N5, TAS2R50, SAMD9L, OR2A25, CDK7, DTWD1, FAM227B, PRB3, NUDT6, OPRM1, FAM86B2, MICAL1, DAZL, DMD, CFAP65, NRP2, UBQLN2, OR13C8, SLC2A14, KNG1, SRSF8, DIRAS3, KGD4, IFIT1B, SACS,
PITX2, HRH4, NUP35, GSTA1, ZNF771, PSMG4, ANKRA2, OR51F1, PCDHGA3, GANC, OR5W2, OR2A42, RNF10, SMNDC1, IFNA1, EIF1, UGT3A1, GSTO1, WNT8A, PRAMEF13, DUS4L, PDE11A, MARS2, GNG2, NFIB,
NEIL1, AKAP14, PLCL2, LIX1L, AAR2, PCDHGB5, RXRG, OR13G1, STX7, BEND3, ODAPH, SLC25A46, TRMT11, HSD17B13, PSMC1, AKNAD1, CLCC1, PDXP, PPP3R2, SRPRB, ZNF99, UGT1A10, OR4D6, EME1, MRPL41,
PCDHA10, CDK10, DDX50, ZNF138, RTL9, ADAMTS19, RBMX2, PSMD1, DNASE1L3, ADAM18, ATP2B4, RNF212B, SIL1, C1QTNF2, KRT24, SPARCL1, FKBP1C, FGB, RNF19A, FGA, BPY2C, UBE2A, FEZF2, PRKCB, TEX19,
PTH2R, HTATIP2, CCDC192, ABHD12B, CCDC198, BNIP3L, SLFN14, ATF6, ELP3, NXF2B, POU6F2, PABIR1, TMED10, PPP1R12B, THSD1, LPAR4, VPS72, GLMN, PRMT1, HMGXB4, TCERG1, TRIM59, KCNH7, XNDC1N, COX7A2L,
CD9, PRKG1, PPP1R10, CMTM7, PLAC1, TXK, ACSM6, CBR1, UBTFL1, OVGP1, OAZ3, MRPL9, SPRR2E, RGS5, CDH13, CD28, NOMO1, DACT1, BMX, OR10A4, ADA2, ZNF286A, SMTN, DEFB105A, AOC2,
RPE, AIG1, CDADC1, GLRB, FGL1, DAPK2, H2BC12, H2AC12, PCYT1B, CAPN13, ADIPOR2, ADAM28, SLC35F3, TSNAX-DT, CFAP221, COL28A1, SLITRK3, MYF5, CPB1, ATXN7L3B, LYRM1, H2BC9, IFIT3, PPP1R9B, SLX4IP,
GPR171, ZFHX3, CAPN12, S1PR1, ZNF678, CCL7, GRWD1, MSGN1, PCDHA4, TSGA13, LRRC4C, NEK5, C2CD2L, GUF1, YIPF7, NSG2, GTF3C4, TRIM22, CLEC3A, DNAJB13, FETUB, FAM81B, PLEKHA3, ARSK, SKIC3,
ASB14, NIPA1, H3C13, ASXL1, ITFG2, COMMD5, RGS9BP, HEPH, AHR, GORASP2, IL1B, PLA1A, TAS2R40, ACTN2, IL5, TAF11L11, P2RY10, MUC13, ZBTB42, UBE4A, JAM2, CIITA, HLA-B, TRIM43, TSPO2,
PIAS2, CASP10, EPB41L1, ADH7, BBX, ADAT2, ADGRF5, TAC1, LRGUK, NUDT4B, APLP2, HSPB8, OR2L8, TFIP11, TBCEL, LINC02854, ZC3H8, MRPL47, PTGS2, GSTA5, MOV10L1, UGT1A7, CCN5, MTMR11, SLC10A4,
SNX4, USP47, WDR17, TXLNA, PSORS1C1, OOSP2, TRPC7, OR8J1, MAGEB16, ZNF92, KLRF2, YAP1, CAV2, MGAT4C, MAGED1, CDC37L1, IQCF2, ATF3, DCLRE1B, PTX3, NMBR, VTA1, LCE1F, GNAT3, METTL9,
SERPINB10, NXT2, LRRN4, COX7B, ABCG2, IARS2, RXFP2, PCF11, TRIM6-TRIM34, TEX47, TLR4, FZD6, TEX26, WWC2, TRAPPC3L, CCDC61, SLC7A3, GLG1, FAM186A, IL2, EPC2, NEDD4L, FGF16, PSD4, VCAM1,
LRRC19, CXCL8, OR4D11, ZC4H2, SCCPDH, OBI1, FCGR2B, DEFB131B, HMOX2, GET1, SSBP1, DTWD2, OR2T8, CRYBG1, CLEC16A, BSPRY, P2RY2, NLRP2B, ZNF431, UTY, IQCB1, PDPK1, ZNF729, STAP1, SLC25A33,
SLC25A38, IARS1, OTUD6A, DUXB, MYO16, TRMO, SATL1, SYPL2, ZNF711, SPACA1, EZHIP, CRIPTO3, CCNDBP1, LAMB4, MOCS2, CCNA1, DYNLT3, WTAP, CD226, IGFL2, USP26, GLTPD2, ARL14EPL, RPA4, BEND4,
SMARCAL1, CYSLTR2, TENT2, TAS2R7, SECISBP2L, S100G, RORB, HSBP1, GEMIN2, PI15, PEDS1, LPXN, RFX4, GDA, SFTPA1, RPS4Y2, BPI, AGO1, MAGEA12, CSAG1, HLA-DMB, MITD1, MRPL30, TRAK2, DOK4,
OR14L1, CLEC4G, BANP, WFDC6, NRG1, ANKRD1, PALD1, SPATA6L, OR2AE1, SERPINB8, SLC10A2, MEOX1, LIMK2, ANKRD40, MALRD1, LCE2D, TECTA, PAX9, ALPK2, ETFRF1, DNAI7, NOS1AP, TARS1, ALDH1L2, CMTR2,
SERPINA2, RNF2, TRIM61, PI4K2A, ANO1, PCDHGA8, PCDHGB3, ZNG1F, MARVELD2, CCL27, CCP110, PRSS16, ABCB5, ANTXRL, CHAF1A, OR13C2, CYP1B1, MFSD11, MNDA, BLZF1, RASSF6, ST7L, METTL5, CDRT4, GRM7,
PSEN2, FAM169A, CADPS2, GLIPR1L2, TRMU, ZNF221, TMEM209, HAO1, LCE7A, PLEKHM2, MTG1, OR51A4, LARS2, SWT1, OR4K1, FAM153A, PSMA4, CFHR5, OR1F1, EEF2KMT, CCDC125, AOC3, HPGDS, UAP1, CRIPT,
TRIM38, COX15, CHD3, KRT7, RFESD, RPA3, RPS27A, CD300LG, LACTBL1, LEKR1, ACSL3, LRRC8C-DT, INPP4A, MMP13, OR8K1, NAALADL2, CBLL1, ZYG11A, KCTD18, OMG, ZNF546, APOH, SPACA5B, SGCZ, RNF133,
FOLH1, RAB36, HEPN1, MON2, SP2, OR2B8, SYTL5, PMP22, KLHL38, NPIPB9, SERPINB7, FKBP14, ANKRD34C, PEX14, MDFIC, YWHAQ, BTG4, CDC20B, PNLIPRP3, OR56B1, NEK1, VPS50, CAPN8, CYGB, XCL1,
SGTB, DYNC2LI1, LEAP2, IFNG, ALKBH3, IFI44L, CGRRF1, FUT1, FGF21, NPL, LRIF1, SPC25, MAD1L1, DDC, PTTG2, MAGEA9, PCYOX1, UBE3C, GK5, ABCC2, GABPA, KRTAP2-3, LANCL3, CPSF6, MSANTD3-TMEFF1,
SPMIP2, SPATA31E1, RHOU, QRSL1, RTN4IP1, GJB1, PCDHA8, SLC37A3, RAB19, TMSB10, MRGBP, TAS2R9, CFHR1, FLG2, PLEKHF2, OR6K3, TBC1D14, AGAP6, MGAT5, NCAPG, DCAF16, PAMR1, CHL1, ABCC11, BDNF,
FRA10AC1, PMEL, ROS1, OR51E2, OR51C1, UGT2B15, ATAT1, STAMBPL1, PPT2, NEU3, PCDHA9, RPL38, WFDC10A, TDO2, STOX2, OR2M7, GJC3, CFAP73, CD36, TMEM179, BECN1, AMOTL1, BTBD8, TMC1, RPL4,
CELA2B, CD101, EEF1A1, HUS1, OR51A2, CFAP161, AKR1C3, BCAS3, LYPD4, DMRTC2, CLEC9A, CCM2, TM4SF4, FTCDNL1, TAF13, TMEM234, ZNF816-ZNF321P, ASB12, ZNF816, SLC27A2, ZNF217, AGBL3, CENPVL1, SCYGR5, PRKD1,
ESD, B9D2, SLMAP, GPR34, CCT5, ATPSCKMT, EXOC1, GDPD4, ATAD2, COX7A2, MRPL10, LRRC46, RTCB, OR10W1, TLK1, FAM3B, BRCA2, PAQR3, LMNTD1, MBNL1, ZP4, NIF3L1, PPIL3, OR4D10, SUDS3,
GNAO1, ANKRD26, LRRC37A3, ILF2, LSM6, OR2K2, SCG2, AQP4, OR4F29, OR4F21, OR4F16, WDR76, MFAP1, BHMT2, MINDY2, DCUN1D4, RAB3GAP1, EXT2, OR7A10, FDCSP, NBPF12, FOSB, FAM228A, OR10G4, CSHL1,
XRN2, NTM, SPATS2L, MMP17, RUFY1, REELD1, BTNL2, GABARAP, PDE4B, RAB27B, INSC, HELQ, MRPS18C, KLHL12, PSMA6, SULT1B1, PBRM1, SIN3B, ERCC6, NADK, GNL3, RBM33, CHD1L, ABCC1, COL5A2,
FBXO28, SOCS4, EPRS1, HTR3C, PRKCI, CNST, EPGN, STS, MIURF, OOSP1, PLGLB2, BCAT1, RAPGEF2, TNIP1, BMAL1, DEK, FATE1, OR10J5, SPNS1, HLA-A, IL17RD, MSH4, ZSWIM5, CAPRIN2, YJU2B,
CASD1, NCOA7, SLC8A1, TYW5, MAIP1, USP25, ZNF664, DOP1A, FBXO40, SLC22A1, PDGFRL, ACSL1, OR10D3, ANP32B, WDR3, TCF21, ASF1A, KCNN2, ENTREP1, PRPF38A, NOMO3, NDUFS7, OR5B2, ZNF596, KRT32,
OR11G2, OR52E5, PXK, VSIG2, TRIM43B, SLC2A2, CR1, PIP4P2, SDC2, DTD1, NEXN, ATG10, OR2D3, ZNF280A, NOX5, MPP2, FKBP7, ACSF3, HTRA4, RPS6KA1, KDM4B, LRRC42, GPX6, IFNB1, SGCB,
ZNF548, SECISBP2, GSG1, PDE1A, CFTR, ABLIM3, ANKDD1B, MINDY4B, PLAC8L1, PDE6G, PPFIA4, GPAM, RPL14, DDX20, SOWAHA, AGR3, GATA4, PCDHA13, ZBTB10, MMP2, SPATA13, AGPAT5, LRRCC1, LRRC41, MACROH2A2,
MYL12B, MIPOL1, ABHD10, UGT2B11, MZT1, PHC1, ZNF879, RNF181, PLB1, AKR1E2, MS4A3, OR2F1, RBMXL2, ZNF326, POTEB, MYL1, GNRH1, IGFL4, TAGLN3, MGST3, OR2L13, HERC3, KRTAP4-1, DCBLD1, PLCD4,
PUS3, TMOD1, CLDN17, PLCB1, GJB5, KIAA0319, ZP2, SPATA19, OR10G9, SLAMF6, NAA35, KLRC4-KLRK1, NFIA, ANGPTL3, OR2T3, NOTCH2, SRBD1, VCX, TMEM252, ZSCAN16, PCDHB13, UBA5, ATL1, OR4C12, OR6C65

Gene list: POU3F2
POU class 3 homeobox 2. This gene encodes a member of the POU-III class of neural transcription factors. The encoded protein is involved in neuronal differentiation and enhances the activation of corticotropin-releasing hormone regulated genes. Overexpression of this protein is associated with an increase in the proliferation of melanoma cells. [provided by RefSeq, Mar 2012] (NCBI Entrez Gene Database, 5454)
Link: https://ncbi.nlm.nih.gov/gene/5454
